Organism: Homo sapiens
Source: ChEA3 tissue library, innate immunity
Content: genes co-expressed with the factor in samples of this tissue

Co-expressed genes (300):
SLC36A1, TPD52L2, PLEKHO2, LACC1, RAB5C, ENG, TFE3, ADAP2, MERTK, PHC2, CMKLR1, C5AR1, CSF1R, SCAMP2, ANKH, CALHM2, STAB1, EEPD1, GAS7, MPP1, CAPZB, TGFBI, EXOC3, LMTK1, APMAP,
TSHZ3, HS3ST1, MKNK1, IFFO1, TATDN2, AHRR, TPCN1, TPBGL, PIK3R5, NPL, TNFRSF1A, LGMN, GRB2, CTDSP1, CERS2, GGA1, RP11-65B7.2, ARRB2, CD163, NISCH, DNAJC5, FCGRT, CD180, MFSD1, UAP1L1,
GLMP, TMEM51, EMILIN2, ATOSB, IFNGR2, ITGB5, SLC7A8, ACVR1, CTSB, RXRA, MBD4, TPP1, FAM78A, CCR1, TMEM86A, FAM151A, SPI1, DNASE1L1, CYP1B1, LHFPL2, FPR3, FUCA1, ITM2B, PLXND1, MYO9B,
GNA12, SLC39A1, PHAF1, GRAMD4, TMEM250, RTL5, SGPL1, SFXN3, GAS2L1, FAM20C, LPAR6, SUMO3, AP1B1, C3AR1, SLCO2B1, SLC23A2, HCLS1, HMOX1, SSH1, SLC43A2, KCNAB2, KIFC3, USP4, RNF135, GNPDA1,
SLC38A7, FERMT3, HMGXB3, LAPTM4A, GPX1, TMEM127, TESK1, RAB3IL1, TRIM47, ABHD17A, MIER2, C8orf58, MAP1S, SLC10A3, HPCAL1, ABHD16B, DNASE2, PLEKHM1, ABHD12, P2RY11, PHF23, HNMT, TBXAS1, NAB2, GNAI2,
SH3TC1, ADORA3, C3orf62, SEMA6B, GASK1B, CARD19, NCF4, RB1, NPC2, RAB1B, LMNA, HAVCR2, MAN2B1, PPP1R12C, SLC16A3, CD68, CCDC149, SELENOP, CACNA2D4, SIGLEC9, ULK3, PITHD1, GPR65, COL23A1, IRAK1,
HS1BP3, PCYT1A, SEMA4A, PLEKHM2, SLC8B1, RAP1A, TOR4A, IFI30, ZNF646, PLEC, LRRC25, TRAPPC14, WDR91, SCAMP4, CLN6, SNX1, CRYL1, SMAD6, KLHL26, CYFIP1, PIP4P1, MYO7A, GAA, LILRB5, SH3BP1,
PLA2G15, AGAP3, C1QC, AP2A2, NCKAP5L, LAPTM5, RP3-369A17.2, RAB31, ARMC9, HEBP1, CLCN7, GRN, RGL2, GPR68, IFNAR2, TNS1, IL10RB, FZD1, CYRIB, TWF2, PRKACA, COLGALT1, SLC4A2, TNFRSF12A, PRELID3A,
PITPNA, CD163L1, CORO7, NRROS, STX1A, PACSIN2, ARRDC2, TRPM2, SH3GL1, CSGALNACT2, SGMS1, TLR2, TMEM37, WDR81, MAP7D1, PLD3, CMTM3, PLCB3, LGI2, ENTR1, ATP6V0A1, SORBS3, PLOD3, STARD3, GBGT1,
UBAC1, CD4, KREMEN2, DNMT1, CLN8, INPPL1, VSIG4, DRAM2, THBD, SLC39A13, DOK3, FMNL1, RIN3, RCBTB2, RAB35, XYLT1, ME1, DENND4B, DAGLB, PGAP6, HTRA1, STK40, MYO1F, GNA15, WBP1L,
CHPF2, HPS1, FUCA2, MAEA, GAL3ST4, MACROH2A1, NIBAN2, FADD, KLF13, LRP1, GHDC, VPS37C, BRI3, MIOS, SIGLEC7, TEX261, CHST13, DUSP6, SLC68A1, NEU1, TBC1D9B, IER5L, PSAP, SETD3, TDP2,
UBTD1, USF2, ZNF703, FAT2, LTBR, UBE2Q2, PECAM1, TSPAN4, DBNDD2, ARHGEF10L, RNPEPL1, DNMBP, ARPC4, APBB3, DAGLA, EHBP1L1, NACC1, PLPBP, TNFRSF11A, TPRG1L, PLXNB2, LAMP1, EPHB2, ABCC5, JDP2

Transcription factor: MAFB (MAF bZIP transcription factor B)
